PD 173074
Homo sapiens, DSigDB

Evidence: Therapeutic Target Database

Inhibitor (10):
- PDGFRB (platelet derived growth factor receptor beta)
- FGFR4 (fibroblast growth factor receptor 4)
- FGFR3 (fibroblast growth factor receptor 3)
- PDGFRA (platelet derived growth factor receptor alpha)
- KDR (kinase insert domain receptor)
- FGFR2 (fibroblast growth factor receptor 2)
- FLT4 (fms related receptor tyrosine kinase 4)
- FGFR1 (fibroblast growth factor receptor 1)
- SRC (SRC proto-oncogene, non-receptor tyrosine kinase)
- FLT1 (fms related receptor tyrosine kinase 1)
